Organism: Xenopus tropicalis
Source: Gene Ontology annotations
Aspect: molecular function
Further genes annotated only to more specific terms: 1805
Evidence codes: IBA biological aspect of ancestor; IEA electronic annotation; ISS sequence or structural similarity

Genes annotated directly (6):
- cd3g (CD3g molecule): enables, IEA; IBA
- lgr5 (leucine-rich repeat containing G protein-coupled receptor 5): enables, ISS
- cd79b (CD79b molecule): contributes to, IBA
- lgr4 (leucine-rich repeat containing G protein-coupled receptor 4): enables, ISS
- cd79a (CD79a molecule): contributes to, IBA
- LOC101734545 (C-type lectin domain family 4 member F-like): enables, IEA; IBA

Genes annotated directly: enables, IEA (135):
adcyap1r1, adgra1, adgra2, adgra3, adgrb1, adgrb2, adgrb3, adgrd1, adgrd2, adgre1.2, adgre5, adgrf1, adgrf3, adgrf4, adgrf5, adgrg1, adgrg2, adgrg4, adgrg6, adgrl1, adgrl2, adgrl3, adgrl4, adgrv1, calcr,
calcrl, cd247, cd72l, celsr1, celsr2, celsr3, chrna1, chrna1.2, chrna10, chrna2, chrna3l, chrna4, chrna5, chrna6, chrna7, chrna9, chrnb1, chrnb2, chrnb3, chrnb4, chrnd, chrne, chrng, crhr1, crhr1.2,
egfr, epor, fas, flt3, fzd1, fzd10, fzd2, fzd3, fzd4, fzd5, fzd6, fzd7, fzd8, fzd9, gabra1, gabra2, gabra3, gabra5, gabra6, gabrb1, gabrb2, gabrb3, gabrd, gabrg2, gabrg3,
gabrp, gabrr1, gabrr3, gcgr, gipr, glp1r, glp2r, glra1, glra2, glra3, glrb, gpr143, gpr157, htr3a, htr3ala, htr3alb, htr3b, ldlr, LOC100485358, LOC100485927, LOC100486148, LOC100487239, LOC100487782, LOC100492996, LOC100496398,
LOC101730220, LOC101730266, LOC101731041, LOC101731452, LOC101734024, LOC101735178, LOC105945164, LOC116408254, LOC116408821, LOC116410948, LOC116411002, LOC116411093, plxna2, plxnb2, plxnb3, pth1r, pth2r, ryk, sctr, smo, thbd, tlr1, tlr14.2, tlr14.3, tlr2,
tlr3, tlr5, tlr6, tnfrsf10b, tnfrsf14, vipr1, vipr2, XB5720005, XB5799637, XB5889249

Genes annotated directly: enables, IBA (62):
antxr1 antxr2 antxrl cd302 cd3e cd44 clec19a eda2r edar fcgr1 fcrl3 fcrl4 fcrlb kremen1 kremen2 lmbr1 lmbr1l LOC100488970 LOC100490037 LOC100490516 LOC100490649 LOC100490686 LOC100490989 LOC100493237 LOC100493956
LOC100494132 LOC100494460 LOC100495229 LOC100496171 LOC100496351 LOC100496508 LOC100497613 LOC101731470 LOC101732815 LOC105945518 LOC105948225 LOC108648274 LOC108648322 LOC116406732 LOC116406853 LOC116406858 LOC116406859 LOC116412610 ly75 lyve1 mrc1 mrc2 nrxn1 nrxn2 nrxn3
pecam1 pigr pla2r1 sorcs1 sorcs2 sorcs3 sorl1 tnfrsf19 XB5960289 xilr1 xilr2 xilr4

GO term: transmembrane signaling receptor activity
Combining with an extracellular or intracellular signal and transmitting the signal from one side of the membrane to the other to initiate a change in cell activity or state as part of signal transduction.
Identifier: GO:0004888
Synonyms: transmembrane signalling receptor activity
Parent terms: is a signaling receptor activity
Child terms with annotated genes: opsonin receptor activity (2); complement receptor activity (27); cytokine receptor activity (79); G protein-coupled receptor activity (1359); olfactory receptor activity (795); death receptor activity (7); netrin receptor activity (4); axon guidance receptor activity (5); glutamate receptor activity (28); hedgehog receptor activity (2); sulfonylurea receptor activity (2); taste receptor activity (56); acetylcholine receptor activity (18); nucleotide receptor activity (22); latrotoxin receptor activity (1); GABA receptor activity (23); semaphorin receptor activity (12); transmembrane receptor protein phosphatase activity (1); transmembrane receptor protein kinase activity (77); immunoglobulin receptor activity (2); neurotensin receptor activity, non-G protein-coupled (1); collagen receptor activity (3); neuregulin receptor activity (1); Wnt receptor activity (9); serotonin receptor activity (5); mechanoreceptor activity (1)
